ZNF510 (zinc finger protein 510)
Homo sapiens, ChEA3 tissue library, other lower GI

Content: genes co-expressed with the factor in samples of this tissue

Co-expressed genes (300):
ZNF354C, SMARCAD1, PTAR1, TRIM33, CEP85L, MIB1, SMAD5, TMEM106B, TRIM23, RBAK, ZNF441, CHML, HECTD2, MARCHF7, CPSF6, EFCAB7, TASOR, ALG10B, PCNX4, BCLAF1, CASD1, MTX3, OXR1, ZMYM2, GNPDA2,
ATF2, KATNAL1, RBM26, XPO1, EPM2AIP1, ZBTB41, ZNF624, PRKD3, FRS2, NEDD1, ZMYM1, KLHL7, SMAD4, ZNF84, TOP2B, CRYZP1, CHIC1, TIA1, HAUS6, UBE3A, ZDHHC17, GPR180, LTN1, MATR3, POT1,
AKAP11, CCDC14, G2E3, NHLRC2, NUP58, TAS2R20, ZNF17, TAS2R14, DZIP3, MANEA, ZBTB11, PPIP5K2, HACE1, MON2, ZNF107, ZBTB44, ZNF709, MBTD1, ZBTB33, SMC6, ZFYVE16, ZNF780B, MINDY3, PTBP2, ZFP28,
PTPN4, SENP6, OSBPL8, XPO4, TENT2, FBXO11, CDH12P2, RC3H1, CLK4, SMARCA5, TIGD7, RNF138, UBA6, CLOCK, SCFD1, SLC35A5, SP3, RB1, ABCA11P, ATRX, YTHDC2, DMTF1, AEBP2, BRAF, ZNF736,
FAM13B, SF3B1, RASA1, ZFP1, ETAA1, GPBP1, GABPA, ZNF300, MAP3K7, ZNF12, HCFC2, IPO11, FBXO3, VPS54, LATS1, FANCM, DDX17, ELMOD2, ZNF37BP, ZNF680, ADAM22, WDR36, ASB4, RBBP9, ZNF254,
ZNF24, G3BP1, FEZ2, SLC25A36, MAP4K5, PHC3, DPY19L2P1, CEP120, RFX3, CARF, MAPK8, WDR35, NCBP1, CCNJ, ZNF678, CBR4, ERGIC2, QKI, TMED8, SLC25A40, THOC1, SNX14, SUV39H2, OR11A1, HLTF,
BMI1, NUFIP2, FKTN, ZNF207, ZNF644, KANSL1L, TRAPPC13, ZNF638, INTS2, IMPACT, RPRD1A, ATAD1, KLHL9, PDE6C, MAP4K3, RCBTB2, SNX13, SOCS4, ZNF594, ZNF260, ZNF117, WDR41, ALKBH8, PLEKHA8, TUBE1,
PABPC4L, MSL2, LEMD3, ZNF184, ZNF25, ZNF248, RANBP2, USP37, ZNF146, CHD1, ZBED8, INTS6L, TMEM168, SFPQ, DIS3, N4BP2L2, MYSM1, AFF4, GTF2A1, RBM27, MED13, DNAJB14, FUBP1, SOS1, MAP3K2,
EIF2AK2, APLF, GXYLT1, ERI1, IFT80, GOPC, LECT2, TAF2, ZNF81, PPP2R5E, TRAPPC6B, AACSP1, FBXO30, CAPN7, MEX3C, MFAP3, MFN1, DHX36, TRPC1, RANBP6, PDIK1L, TNPO1, ZBTB1, USP45, PCMTD1,
GGNBP1, SLC39A10, ZC3H11A, INPP5F, SOHLH2, DCUN1D4, DGKH, DCAF17, FHIP2A, DIMT1, SP4, CGGBP1, PPM1L, CNOT6, GUF1, WDR5B, TOGARAM1, QSER1, ZNF655, ZYG11B, ASF1A, MED23, SS18, LNPEP, ZNF654,
LZTFL1, CDC27, GEN1, PRMT3, AC007000.10, POLI, TNKS2, DDX6, ZFP62, STAG2, MTFR1, FAM76B, MICU3, PDS5A, USP33, APPL1, SPIN3, ZNF112, DCUN1D1, APPBP2, RC3H2, EPC2, ZNF770, ZNF41, BRWD3,
ICE2, KLHL28, AL596220.1, NFYB, ZNF443, SAMTOR, SMIM13, BTBD1, RUFY2, DCAF16, ACAP2, SLC30A6, DCLRE1A, ZNF75D, ZNF181, PIAS2, CARNMT1, UBA5, CCNT1, NUP54, TLK1, DNA2, IQCB1, PUS7L, WDR48
